NFKB2
Homo sapiens, Enrichr library BioPlex 2017

Set type: proteins that physically interact with the named protein or belong to its complex
Resource: http://bioplex.hms.harvard.edu/

Genes (10):
NFKBID, REL, RELB, ASB2, ALOX5, NFKBIB, PADI3, NFKBIA, HIF1AN, DEF6
